GO term: telomeric 3' overhang formation
Species: Sus scrofa
Database: Gene Ontology annotations
Description: The formation of the single stranded telomeric 3' overhang, a conserved feature that ranges in length from 12 nt in budding yeast to approximately 500 nt in humans.
Identifier: GO:0031860
Synonyms: telomere 3'-end processing
Parent terms: is a DNA strand elongation; part of telomere capping
Aspect: biological process
Evidence codes: IEA electronic annotation

Genes annotated directly (3):
- DCLRE1B (DNA cross-link repair 1B): involved in, IEA
- MRE11 (MRE11 homolog, double strand break repair nuclease): involved in, IEA
- RAD50 (RAD50 double strand break repair protein): involved in, IEA
